ut3 posterior
Caenorhabditis elegans, Alliance of Genome Resources curated wild-type expression

ut3 of posterior gonad arm.

Identifier: WBbt:0008163
Parent terms: is a ut3

Genes expressed here (1):
- ina-1 (Integrin alpha ina-1): (L4-adult lethargus Ce, in situ reporter) PMID:32550338
